# CAMK4 (calcium/calmodulin dependent protein kinase IV)

Organism: Homo sapiens
Source: KEA3, The Kinase Library library
Content: substrates predicted from peptide-array kinase motifs

Predicted substrates (848):
AASDH, ABCB1, ABHD15, ABL1, ABL2, ABLIM1, ACIN1, ADD1, ADGRG6, ADRA1A, ADRB1, AEBP2, AFAP1L2, AGO2, AHNAK, AICDA, AKAP12, AKAP13, AKAP5, AKAP9, ALDH18A1, ALDH5A1, ALKBH5, ALPK3, ANK3,
ANKRD33B, ANKRD34A, ANKRD34B, ANKS1A, APAF1, APBB2, APOBEC3B, APOBEC3G, APTX, AQP2, ARAP2, ARAP3, ARFIP1, ARHGAP11A, ARHGAP15, ARHGAP19, ARHGAP21, ARHGAP22, ARHGAP23, ARHGAP39, ARHGAP45, ARHGAP5, ARHGAP6, ARHGAP9, ARHGDIA,
ARHGEF12, ARHGEF17, ARHGEF26, ARHGEF28, ARHGEF5, ARHGEF7, ARID1A, ARID1B, ARID5B, ARRB1, ASAP3, ASH1L, ASPHD1, ASXL2, ATAD2, ATF1, ATF7IP, ATG4B, ATOSB, ATP1A1, ATP1B4, ATR, ATRX, AURKB, AURKC,
BCL2L11, BCL9L, BCLAF1, BCR, BDP1, BEST1, BICDL2, BLVRA, BMAL1, BMP2K, BMPER, BOD1L1, BRD2, BRPF1, BRWD3, CAAP1, CACNA1C, CAMK2A, CAMK2D, CAMK2G, CAMKK1, CAMKK2, CASP6, CASP9, CBARP,
CBX5, CCDC86, CCDC88A, CCDC88B, CCNYL1, CCSER2, CD74, CDC25A, CDC25B, CDC26, CDC27, CDC42BPA, CDCA2, CDCA7, CDK12, CDK13, CDK16, CDK17, CDK18, CDK9, CDKN1A, CDKN1B, CDR2L, CENPC, CENPL,
CEP112, CEP128, CEP135, CEP170, CEP170B, CERK, CERT1, CFTR, CGNL1, CHD1, CHD4, CHERP, CHKB, CHN2, CHRNA4, CHRND, CIT, CLK2, CLK3, CLK4, CMYA5, CNOT12, COBLL1, CRACD, CRACDL,
CREB1, CTBP1, CTCF, CTDP1, CTDSPL2, CTIF, CTR9, CUX1, CWC22, DAPK2, DAPP1, DCAF11, DDA1, DDX20, DDX39A, DENND2A, DENND2C, DENND4A, DENND5B, DENND6A, DEPDC5, DEPTOR, DGAT1, DGKZ, DHX15,
DIDO1, DISP2, DLC1, DLG5, DMAP1, DMXL1, DOCK1, DOCK5, DOCK7, DOCK8, DOK7, DOT1L, DR1, DRD3, DSN1, DSP, DST, DUOX1, DUSP11, DUSP7, DUSP9, DYNC1H1, E2F7, EDC3, EEF1G,
EHBP1L1, EI24, EIF2S2, EIF5B, ELFN1, ELFN2, EMSY, EP400, EPB41L2, EPS8L1, EPS8L2, ERBB2, ESR1, ESR2, ETV1, EVI5, EVL, EXOC2, EXOC3L4, EXOC7, EXPH5, FAM47A, FAM53B, FANCA, FANCM,
FARP2, FBH1, FERMT3, FHDC1, FHOD3, FMNL1, FNBP1, FOXP1, FOXP2, FOXP3, FOXP4, FRMD4B, FRMD8, FRMPD3, FXYD1, GABRB1, GABRB3, GALNT5, GANAB, GEMIN2, GIT2, GLCCI1, GLI1, GLI2, GLI3,
GOLGA3, GOLGA4, GOLM2, GPATCH2, GPATCH8, GPR15, GPR161, GPR174, GPSM2, GRAMD1B, GRAP2, GRIN1, GRIN2B, GRIPAP1, GRK7, GRM7, GTF2I, GTF3C1, GTSE1, H2BC11, H2BC21, H2BC3, HBP1, HCFC2, HCN1,
HEATR3, HECTD4, HERC1, HEXD, HEXIM1, HID1, HIPK2, HIRA, HIVEP1, HIVEP2, HMBOX1, HNRNPU, HPS5, HSD17B11, HSP90AB1, HSPA1A, HSPA1B, HSPA1L, HTT, HUWE1, IER2, IGF2R, IL1A, ILDR1, INCENP,
INF2, IQGAP2, IQGAP3, IRF2BP2, IRF2BPL, IRS1, ISYNA1, ITGB3BP, JADE2, JAKMIP1, JAKMIP3, JMJD6, JPH1, KANK1, KAT5, KATNA1, KCNA1, KCNH2, KCNJ13, KCNJ16, KCNK2, KCNK3, KCNK5, KCNK9, KCNMB4,
KCNN2, KCNQ1, KCTD3, KCTD8, KDM1B, KDM3A, KIAA1671, KIDINS220, KIF14, KIF16B, KIF23, KIF27, KIF2A, KIF2C, KIF4A, KIF7, KLC2, KMT2A, KMT2D, KNL1, KRTCAP3, KSR1, KSR2, LARP1, LARP4B,
LATS1, LATS2, LDB3, LEMD2, LIMCH1, LIMD2, LIMK2, LMO7, LRCH3, LRP2, LRRC28, LRRC47, LRRK2, LTV1, LYAR, LYL1, LYST, MACF1, MAGI1, MAK16, MALT1, MAN2C1, MAP1LC3A, MAP3K11, MAP3K12,
MAP3K2, MAP4K1, MAP4K2, MAP4K3, MAP4K4, MAP4K5, MAP7D1, MAP7D3, MAP9, MAPKAP1, MAPKAPK5, MARCHF7, MARCKS, MARCKSL1, MARK1, MARK3, MARK4, MAST2, MATR3, MB21D2, MCOLN2, MCTP2, MELK, MELTF, MEPCE,
MEX3C, MGA, MICAL3, MICALL1, MIDEAS, MIIP, MINK1, MITF, MKI67, MKNK1, MLLT3, MLPH, MN1, MORC3, MPZ, MRPL17, MS4A1, MSANTD4, MSH2, MTCL1, MTMR10, MTSS1, MTUS1, MVD, MYBBP1A,
MYBPC3, MYD88, MYO10, MYO18A, MYO1E, MYO1F, MYO3A, MYO5A, MYO7B, MYO9B, NAA38, NADK, NAV1, NAV2, NCAPH, NCF1, NCOA6, NCOR1, NCOR2, NDC80, NDUFB7, NELFE, NEO1, NET1, NF1,
NFATC2IP, NFATC4, NFE2L2, NFKB1, NGEF, NGFR, NHS, NIFK, NIN, NLRP3, NOC3L, NOL8, NOLC1, NOP2, NOP56, NOS3, NSD2, NUMB, NUMBL, NVL, OBSCN, OFD1, OGT, ORC1, OSBPL3,
OSBPL5, OXR1, P2RY2, P3H3, PABIR1, PABIR2, PAK3, PARD3, PARN, PARP10, PATJ, PBRM1, PCF11, PCLO, PCNT, PDCD4, PDE11A, PDE3A, PDE3B, PDE4A, PDE4B, PDE4C, PDE4D, PDE7A, PDP2,
PELI1, PFAS, PFKFB2, PFKFB3, PFKM, PHACTR2, PHACTR4, PHF14, PHF3, PHLDB2, PHLPP2, PI4KA, PI4KB, PIANP, PIGB, PIGX, PIK3AP1, PIKFYVE, PIMREG, PIN1, PIP5K1C, PITPNB, PITPNM1, PITPNM3, PKD2,
PLCG2, PLCL1, PLCL2, PLD1, PLEKHA2, PLEKHA3, PLEKHA6, PLEKHG3, PLEKHG4, PLIN1, PLK1, PLPP2, PLPP6, PLPP7, PLXDC2, PLXNC1, PML, POU5F1, PPARGC1A, PPFIBP1, PPHLN1, PPIP5K2, PPM1H, PPP1R10, PPP1R12A,
PPP1R12B, PPP1R12C, PPP1R13B, PPP1R13L, PPP1R16B, PPP1R3A, PPP1R3G, PPP1R8, PPP2R5C, PPP2R5D, PPP4R4, PRDM2, PRDX5, PREX1, PRICKLE2, PRICKLE3, PRKAG2, PRKAR2A, PRKAR2B, PRKCA, PRKCB, PRKCQ, PRKD1, PRKD2, PRKD3,
PRKDC, PRM2, PROM2, PROSER2, PRPF38B, PRR12, PRRG4, PTGER4, PTK2B, PTPDC1, PTPN12, PTPN13, PTS, PYGB, PYGL, PYGM, PYGO2, QARS1, RAB18, RABEP1, RACGAP1, RALBP1, RAP1B, RAP1GAP2, RAPGEF2,
RAPGEF6, RAPH1, RARA, RARG, RASAL2, RASAL3, RASD2, RASGRF2, RASGRP2, RASIP1, RASSF1, RBM15, RBM15B, RBM28, RBM34, RBM5, REM1, REM2, REV1, REV3L, RGCC, RGL1, RGS18, RHBDF1, RHBDF2,
RHPN2, RIF1, RIMS1, RIMS2, RIMS3, RIN1, RIN2, RIPK1, RIPOR2, RMI1, RNF111, RNF113A, RNF157, RPL15, RPL27A, RPL28, RPL34, RPL7L1, RPRD2, RPS6, RPTOR, RREB1, RSBN1, RSF1, RUBCN,
RUNDC3A, RYR2, S1PR1, S1PR4, SACK1B, SACK1G, SACK1H, SALL3, SAMSN1, SARM1, SASH1, SASH3, SAV1, SBNO1, SBSPON, SCAF1, SCAP, SCLT1, SCN8A, SEC23A, SEMA6A, SEMA6B, SENP2, SENP7, SET,
SETD1A, SETD2, SETX, SF1, SFR1, SGO1, SGO2, SH2D3A, SH3PXD2A, SH3RF1, SH3RF3, SHC1, SHCBP1, SHROOM3, SHTN1, SIK2, SIPA1L1, SKA3, SLA, SLAIN2, SLC14A2, SLC18B1, SLC20A1, SLC20A2, SLC3A2,
SLC4A4, SLC66A2, SLC8B1, SLITRK4, SLK, SMARCAD1, SMARCB1, SMCHD1, SMTNL2, SNX1, SNX12, SNX2, SNX3, SNX4, SON, SORBS2, SOWAHB, SOX9, SP100, SPAG9, SPATS2L, SPECC1L, SPEG, SPEN, SPIRE1,
SPIRE2, SPN, SQSTM1, SRMS, SRRM1, SRRM2, SRSF10, SRSF12, SRSF2, SSH3, STAR, STARD13, STARD8, STK10, STK11IP, STK24, STK25, STK26, SUCO, SUGP2, SUPT16H, SUPT6H, SVIL, SYMPK, SYN1,
SYNE2, SYT17, SYTL1, SYTL2, TACC2, TACSTD2, TAF15, TAGAP, TASOR, TATDN2, TBC1D14, TBC1D30, TBC1D4, TBC1D9B, TCF20, TCOF1, TERF2IP, TEX2, TFE3, TFEB, TFRC, TH, THOP1, TIAM1, TJAP1,
TJP3, TLN1, TMEM131, TMEM214, TNFRSF11A, TNIK, TNNI3, TNS1, TNS3, TOP2A, TOR4A, TP53BP1, TP53BP2, TP53I11, TP53RK, TPH1, TPH2, TRA2A, TRA2B, TRAK1, TRAM2, TRAPPC14, TRIM17, TRIM65, TRIT1,
TRPM2, TRPS1, TRPV1, TSPYL2, TTF1, TTN, TUSC2, TUT7, TWIST1, UBE2J1, UBE2O, UBR1, UBR5, ULK2, UNC45A, USP13, USP40, VANGL1, VIPAS39, WARS1, WDR26, WDR44, WDR81, WNK1, WNK4,
WRNIP1, XAF1, XIRP2, YJU2B, ZBTB44, ZCCHC17, ZFC3H1, ZFHX3, ZFP36L1, ZFP36L2, ZFP90, ZFYVE9, ZHX3, ZNF106, ZNF185, ZNF212, ZNF318, ZNF337, ZNF395, ZNF687, ZNF691, ZNF787, ZZEF1
